Organism: Xenopus laevis
Source: Gene Ontology annotations
Aspect: biological process
Evidence codes: IEA electronic annotation; IMP mutant phenotype; ISS sequence or structural similarity

Genes annotated directly (4):
- mdk.L (midkine L homeolog): acts upstream of or within, ISS; IEA
- mdk.S (midkine S homeolog): acts upstream of or within, IMP PMID:20308059; IEA
- ptn.L (pleiotrophin L homeolog): acts upstream of or within, ISS; IEA
- ptn.S (pleiotrophin S homeolog): acts upstream of or within, IMP PMID:20308059; IEA

Further genes annotated to more specific terms (19):
acod1.L, acod1lb.L, bpi.4.L, bpi.L, bpi5.L, leap2.L, leap2.S, nr4a1.L, otud5.L, otud5.S, pabpn1.L, pabpn1.S, plaa.S, ppp1r11.L, rab14.S, ripk2.L, ripk2.S, shpk.L, shpk.S

GO term: response to bacterium
Any process that results in a change in state or activity of a cell or an organism (in terms of movement, secretion, enzyme production, gene expression, etc.) as a result of a stimulus from a bacterium.
Identifier: GO:0009617
Synonyms: response to bacteria
Parent terms: is a response to other organism
Child terms with annotated genes: response to molecule of bacterial origin (10); defense response to bacterium (9)
